Organism: Homo sapiens
Source: miEAA, GO Annotations indirect mature

microRNAs (238):
hsa-miR-3149, hsa-miR-539-3p, hsa-miR-6791-3p, hsa-miR-30c-1-3p, hsa-miR-4284, hsa-miR-6820-3p, hsa-miR-302d-5p, hsa-miR-3664-3p, hsa-miR-4433a-3p, hsa-miR-509-5p, hsa-miR-558, hsa-miR-3974, hsa-miR-6134, hsa-miR-4775, hsa-miR-487a-5p, hsa-miR-548am-3p, hsa-miR-186-5p, hsa-miR-6893-5p, hsa-miR-149-3p, hsa-miR-4736, hsa-miR-487a-3p, hsa-miR-199a-5p, hsa-miR-6890-3p, hsa-miR-485-3p, hsa-miR-8076,
hsa-miR-1304-3p, hsa-miR-3127-3p, hsa-miR-580-3p, hsa-miR-6073, hsa-miR-193b-5p, hsa-miR-202-5p, hsa-miR-6783-3p, hsa-miR-5692c, hsa-miR-3133, hsa-miR-6787-3p, hsa-miR-218-5p, hsa-miR-4659a-5p, hsa-miR-6789-3p, hsa-miR-6780a-5p, hsa-miR-8055, hsa-miR-19b-2-5p, hsa-miR-384, hsa-miR-25-3p, hsa-miR-939-3p, hsa-miR-548x-3p, hsa-miR-2467-3p, hsa-miR-122b-3p, hsa-miR-222-3p, hsa-miR-32-5p, hsa-miR-4722-5p,
hsa-miR-1185-1-3p, hsa-miR-6785-5p, hsa-miR-337-3p, hsa-miR-652-3p, hsa-miR-3919, hsa-miR-24-3p, hsa-miR-365b-3p, hsa-miR-3160-3p, hsa-miR-548j-3p, hsa-miR-548ah-3p, hsa-miR-510-5p, hsa-miR-4695-5p, hsa-miR-374b-5p, hsa-miR-6819-3p, hsa-miR-4795-3p, hsa-miR-20b-5p, hsa-miR-940, hsa-miR-887-5p, hsa-miR-590-3p, hsa-miR-6736-3p, hsa-miR-3913-5p, hsa-miR-19a-5p, hsa-miR-3714, hsa-miR-106b-5p, hsa-miR-3123,
hsa-miR-4797-5p, hsa-miR-6499-3p, hsa-miR-129-2-3p, hsa-miR-6756-3p, hsa-miR-367-3p, hsa-miR-665, hsa-miR-7106-5p, hsa-miR-3190-3p, hsa-miR-376b-5p, hsa-miR-6880-5p, hsa-miR-6512-3p, hsa-miR-302b-5p, hsa-miR-509-3-5p, hsa-miR-21-3p, hsa-miR-3665, hsa-miR-3179, hsa-miR-145-3p, hsa-miR-100-5p, hsa-miR-548aq-3p, hsa-miR-6511a-5p, hsa-miR-93-5p, hsa-miR-650, hsa-miR-7977, hsa-miR-6086, hsa-miR-7-5p,
hsa-miR-6883-5p, hsa-miR-4723-3p, hsa-miR-3183, hsa-miR-6874-5p, hsa-miR-4325, hsa-miR-6832-5p, hsa-miR-4633-3p, hsa-miR-183-5p, hsa-miR-5590-5p, hsa-miR-578, hsa-miR-512-5p, hsa-miR-6840-3p, hsa-miR-19b-1-5p, hsa-miR-6077, hsa-miR-3689b-3p, hsa-miR-5580-3p, hsa-miR-6799-5p, hsa-miR-1247-3p, hsa-miR-26b-5p, hsa-miR-496, hsa-miR-6720-5p, hsa-miR-6769b-3p, hsa-miR-30c-2-3p, hsa-miR-6851-5p, hsa-miR-6770-5p,
hsa-miR-376c-5p, hsa-miR-3165, hsa-miR-5582-3p, hsa-miR-4282, hsa-miR-369-3p, hsa-miR-1343-3p, hsa-miR-377-5p, hsa-miR-340-5p, hsa-miR-6788-5p, hsa-miR-519d-3p, hsa-miR-4768-3p, hsa-miR-3122, hsa-miR-1236-3p, hsa-miR-3689d, hsa-miR-1273h-5p, hsa-miR-6852-5p, hsa-miR-1226-3p, hsa-miR-374a-5p, hsa-miR-20a-5p, hsa-miR-6875-3p, hsa-miR-3065-5p, hsa-miR-129-1-3p, hsa-miR-6877-3p, hsa-miR-3685, hsa-miR-548s,
hsa-miR-3926, hsa-miR-142-3p, hsa-miR-4778-3p, hsa-miR-92a-3p, hsa-miR-3689c, hsa-miR-411-5p, hsa-miR-450a-1-3p, hsa-miR-769-5p, hsa-miR-3975, hsa-miR-6771-3p, hsa-miR-140-5p, hsa-miR-92b-3p, hsa-miR-5692b, hsa-miR-3164, hsa-miR-6089, hsa-miR-1185-2-3p, hsa-miR-342-3p, hsa-miR-3925-5p, hsa-miR-7156-3p, hsa-miR-1910-3p, hsa-miR-455-3p, hsa-miR-1827, hsa-miR-6885-3p, hsa-miR-3936, hsa-miR-4280,
hsa-miR-6500-5p, hsa-miR-5193, hsa-miR-1294, hsa-miR-4327, hsa-miR-4418, hsa-miR-4537, hsa-miR-548ae-3p, hsa-miR-6516-5p, hsa-miR-643, hsa-miR-487b-5p, hsa-miR-3163, hsa-miR-6826-3p, hsa-miR-3140-3p, hsa-miR-564, hsa-miR-4257, hsa-miR-363-3p, hsa-miR-1277-5p, hsa-miR-3688-3p, hsa-miR-3612, hsa-miR-3117-5p, hsa-miR-154-3p, hsa-miR-6801-5p, hsa-miR-221-3p, hsa-miR-17-5p, hsa-miR-6832-3p,
hsa-miR-10a-5p, hsa-miR-3154, hsa-miR-3621, hsa-miR-365a-3p, hsa-miR-3689a-3p, hsa-miR-759, hsa-miR-3613-3p, hsa-miR-8074, hsa-miR-302c-5p, hsa-miR-4756-3p, hsa-miR-4641, hsa-miR-660-3p, hsa-miR-6829-3p, hsa-miR-4728-5p, hsa-miR-627-3p, hsa-miR-3190-5p, hsa-miR-320a-3p, hsa-miR-4719, hsa-miR-199b-5p, hsa-miR-548aj-3p, hsa-miR-6808-5p, hsa-miR-1184, hsa-miR-4659b-5p, hsa-miR-6513-5p, hsa-miR-505-3p,
hsa-miR-5093, hsa-miR-4776-3p, hsa-miR-30b-3p, hsa-miR-1228-3p, hsa-miR-7855-5p, hsa-miR-6849-3p, hsa-miR-155-5p, hsa-miR-5571-5p, hsa-miR-6779-5p, hsa-let-7f-2-3p, hsa-miR-4786-5p, hsa-miR-383-3p, hsa-miR-7703

microRNA set: vitamin binding (GO:0019842)
